diphthine methyl ester synthase activity
Macaca mulatta, Gene Ontology annotations

Catalysis of the reaction: 2-[(3S)-amino-3-carboxypropyl]-L-histidyl-[translation elongation factor 2] + 4 S-adenosyl-L-methionine = diphthine methyl ester-[translation elongation factor 2] + 3 H+ + 4 S-adenosyl-L-homocysteine.

Identifier: GO:0141133
Parent terms: is a protein methyltransferase activity; is a S-adenosylmethionine-dependent methyltransferase activity
Aspect: molecular function
Evidence codes: IEA electronic annotation

Genes annotated directly (1):
- DPH5 (diphthamide biosynthesis 5): enables, IEA
